Gene set: RPC82
Organism: Saccharomyces cerevisiae
Source: YeastEnrichr library PPI Hubs BioGRID 2018
Set type: interaction partners of the named gene

Genes (539):
ILV3, RSC3, TSR1, NIP7, RTF1, RRP5, NSP1, ABD1, TIF6, HMO1, RPS6B, LEO1, GCD14, SMT3, SEN1, UTP9, RPL17A, QCR2, SNF1, DRS1, EMG1, NOP13, HPT1, SSA2, GIM5,
RPL21A, DBP3, URB1, PRO2, LYS20, TUB2, RPB3, RPS23B, MEU1, CHD1, MOD5, RPB10, PUB1, RNT1, CDC16, ACS1, RPL17B, RPT6, BDH1, UTP25, RRP6, NUP57, CCT6, TMA19, RSC6,
NOG2, ACS2, MSH2, NCL1, CBR1, AHP1, KAP104, UTP8, RPL32, UTP7, CRM1, CCT5, CFT1, POL31, NMA111, MAG1, PDA1, MTR4, SUB1, UTP21, RFC2, RPS17B, HCA4, MLS1, RPS8B,
MCA1, SSF1, MAD1, SEC63, NUM1, HSC82, TBF1, UTP22, NOT3, SDD4, SMC3, ERB1, LEU2, ADH2, POL5, RPS26B, RPN8, GET3, RPA49, AAH1, RPL10, ENO1, CDC73, RFC4, SSA1,
FPR3, SPT16, REB1, ETT1, SIS1, ADE8, RPC34, NOP7, RPL28, NOP16, DSN1, RPB9, RPT3, RRP8, XPT1, THO2, SGV1, RPS4B, REE1, FUN30, PAA1, ISW2, TAF12, TRM82, EPL1,
HRB1, NOP53, RRP1, ASN2, BCP1, UBR1, ERG13, RPL38, KGD1, RPL23B, GDH2, SXM1, DUG1, ALD4, XRN1, BMS1, RIX1, UTP4, SMC2, FAA4, TRR1, MAK11, HRP1, RPO31, RPS16B,
RPO21, RFA1, NOG1, RRP4, RPP2B, RSC58, SDA1, SFH1, NDE1, MAK5, PRE5, GLC7, SMI1, FPR4, TDA9, PRE6, NOP15, RPL26A, EAF3, MPP10, YHS7, MNR2, PWP2, DBP6, YAR1,
CAM1, RVB1, UBP6, YTA7, BCY1, RRP12, RPF1, RPS31, RCL1, DBP9, MCM5, ARP9, SSA4, SMD2, NOP4, RFC1, SET3, HTA2, ENP2, RSC4, RPS5, VMA6, HOG1, RNH70, LIA1,
HHT2, LGE1, ARP5, NOC2, ILV1, TAF5, TKL1, RAP1, RPC40, TAF6, RPL26B, LEU4, RPS29A, RDL1, NMD3, STI1, RPL43B, FCY1, RIX7, POL30, COG6, RPC19, RNA1, GRX3, RPT1,
RET2, GAS1, ASN1, THR4, MDH1, URA7, NOP2, STH1, BLM10, YHB1, NSR1, TFC1, RPS20, TAF4, RPC31, RPP0, RPB8, GBP2, GAR1, PRE9, RNA15, PCF11, NTF2, YPL245W, ACL1,
ENP1, RPL21B, JIP5, RPS25A, SRM1, GUA1, WRS1, NAT1, EFG1, HPR1, SWI1, RPC17, CIC1, DBP10, ECM29, RRS1, IMP4, TUB3, NAN1, HTA1, RET1, RLP7, IDH1, ARP2, RPL35B,
ILV2, NPL6, RPC25, POL2, RPA43, KAP95, CKA2, LSM12, RCM1, RAT1, ESF2, RPS15, STO1, SRP21, PRP8, RPS21B, HMT1, NOP12, EGD2, NOP6, SAR1, RPC82, ACH1, ARO4, TSA1,
KRR1, GCD10, UTP13, SSB1, ZPR1, PNO1, CIT1, TDH1, IDP2, UTP15, TOM40, EAF1, CDC39, NOP9, RPB2, VMA4, IDH2, SPB1, RPS19B, IMP3, SPN1, MKT1, YJU2, MRT4, CYT1,
TPA1, ERG11, COR1, CDC9, YRF1-8, HSP12, SEC53, UGP1, SPT6, KRI1, SNF5, TUP1, RMT2, YNL208W, BRX1, HSP26, RFC3, LOC1, RLP24, SIN3, BFR2, YDJ1, PSE1, DIS3, POL1,
DBP2, KRE33, RPS24B, ACO1, RPN3, CCT2, SRP40, SPT5, COP1, SPT3, RFC5, EBP2, MLP1, CDC53, PUS1, RBP95, NAB3, RPC53, YRA1, NUP145, RSC2, SWI3, TAF14, RPC10, TAF1,
RPD3, YDL086W, RVS167, MYG1, RPN6, RPL11B, SAM1, RPB5, HTB1, KAP122, HAS1, MAE1, YRB1, RPF2, TUB1, NOC3, TFC4, ASF1, RRP45, TRM1, UTP14, CET1, TFC7, FPR1, DBP8,
RAD23, NET1, ADE12, HTB2, ISW1, SNF4, PUS7, VAS1, ADE6, TRP3, SUI3, GND1, NPL3, BRF1, YGRCTY1-2, APA1, BDP1, MUD2, MRD1, BRR2, REA1, GCN5, TFG1, RPO26, SUA7,
ECM16, RPA190, NUP2, YTM1, HHT1, NSA1, IDP1, GPD2, POL3, LYS21, PAF1, TRX1, RRB1, RAI1, BUD20, NOP14, TRM8, RPC37, DIP2, DST1, HHF1, RPS2, PXR1, PUF6, TFC3,
ECM1, RPL9A, ESF1, SOF1, RPS28A, UTP10, FCP1, DIG1, MAK21, SAS10, PTC2, RPS18B, UFD4, NUG1, PTA1, PAN5, POR1, RPS14A, HSP82, TOM70, GAL11, TMA16, RXT2, RPT4, SNF12,
RPN11, ORC1, INO80, SIR4, BYE1, HHF2, ROK1, RPA135, ADA2, FUM1, CCL1, CTF4, BRE1, HHO1, SUB2, SEC13, HDA1, PRP19, RRP3, HSP42, RFA3, CST6, SRP1, GUK1, RPL31A,
TRA1, CDC14, CPS1, LHP1, RRP9, DIM1, OLE1, ARX1, PGA3, RPC11, TOP1, SFC1, PRE8, TOP2, CMR1, HYP2, TAL1, MSN5, YRA2, MSH6, PUP3, RSC8, PCK1, RFA2, PAP1,
SPT15, MAF1, PRP43, RVB2, ERG10, PWP1, SPB4, DUS3, SFP1, SGD1, MRH1, NRD1, CTR9, NUP60
